# Zscan10 (zinc finger and SCAN domain containing 10)

Organism: Mus musculus
Source: TFLink, small-scale evidence

Targets (2):
- Pou5f1 (POU domain, class 5, transcription factor 1): inferred by curator [ORegAnno, PAZAR, TRRUST]; PMID 19740739, 26578589, 18971253, 17628018, 29087512
- Nanog (Nanog homeobox): inferred by curator [TRRUST]; PMID 17628018, 29087512
